iModulon: unchar_8 iModulon
Species: Synechococcus elongatus PCC 7942
Database: iModulonDB, dataset elprecise300
Category: uncharacterized
Method: independent component analysis of an RNA expression compendium
Expression variance explained: 0.28%

Member genes:
- Synpcc7942_1165
- Synpcc7942_1539
- Synpcc7942_2157
- Synpcc7942_2275
